microsomal
Homo sapiens, Harmonizome dataset GeneRIF Biological Term Annotations

Set type: biological term
Association: gene-biological term associations from literature-supported statements describing functions of genes
Measurement: association by literature curation

Genes (68):
- MGST1 (microsomal glutathione S-transferase 1)
- SEC14L2 (SEC14 like lipid binding 2)
- UGT1A6 (UDP glucuronosyltransferase family 1 member A6)
- CYB5A (cytochrome b5 type A)
- PTGES (prostaglandin E synthase)
- TLR4 (toll like receptor 4)
- PKD2 (polycystin 2, transient receptor potential cation channel)
- GPAT4 (glycerol-3-phosphate acyltransferase 4)
- PTGS2 (prostaglandin-endoperoxide synthase 2)
- RDH13 (retinol dehydrogenase 13)
- CYP2C9 (cytochrome P450 family 2 subfamily C member 9)
- POR (cytochrome p450 oxidoreductase)
- ALOX5 (arachidonate 5-lipoxygenase)
- GCNT1 (glucosaminyl (N-acetyl) transferase 1)
- GMCL2 (germ cell-less 2, spermatogenesis associated)
- CYP4F2 (cytochrome P450 family 4 subfamily F member 2)
- CD1A (CD1a molecule)
- MTTP (microsomal triglyceride transfer protein)
- PTGES3 (prostaglandin E synthase 3)
- PGRMC1 (progesterone receptor membrane component 1)
- HSD17B6 (hydroxysteroid 17-beta dehydrogenase 6)
- CYB5B (cytochrome b5 type B)
- NR2F1 (nuclear receptor subfamily 2 group F member 1)
- GATA4 (GATA binding protein 4)
- UGT1A9 (UDP glucuronosyltransferase family 1 member A9)
- UGT2B7 (UDP glucuronosyltransferase family 2 member B7)
- RETN (resistin)
- CYP2B6 (cytochrome P450 family 2 subfamily B member 6)
- HSD11B1 (hydroxysteroid 11-beta dehydrogenase 1)
- CYP1A2 (cytochrome P450 family 1 subfamily A member 2)
- AKR1C1 (aldo-keto reductase family 1 member C1)
- PON2 (paraoxonase 2)
- CEBPA (CCAAT enhancer binding protein alpha)
- SLC4A4 (solute carrier family 4 member 4)
- GPAT3 (glycerol-3-phosphate acyltransferase 3)
- AKR1C3 (aldo-keto reductase family 1 member C3)
- PTGIS (prostaglandin I2 synthase)
- CYP2J2 (cytochrome P450 family 2 subfamily J member 2)
- HPGD (15-hydroxyprostaglandin dehydrogenase)
- LGALS1 (galectin 1)
- ERN1 (endoplasmic reticulum to nucleus signaling 1)
- G6PC1 (glucose-6-phosphatase catalytic subunit 1)
- CD1C (CD1c molecule)
- STS (steroid sulfatase)
- CYP3A5 (cytochrome P450 family 3 subfamily A member 5)
- CAV1 (caveolin 1)
- PTGER4 (prostaglandin E receptor 4)
- CYP2R1 (cytochrome P450 family 2 subfamily R member 1)
- CYP4F11 (cytochrome P450 family 4 subfamily F member 11)
- ALDH3A2 (aldehyde dehydrogenase 3 family member A2)
- SP1 (Sp1 transcription factor)
- CYP3A4 (cytochrome P450 family 3 subfamily A member 4)
- NAT2 (N-acetyltransferase 2)
- FDX1 (ferredoxin 1)
- CYP2C19 (cytochrome P450 family 2 subfamily C member 19)
- HNF4A (hepatocyte nuclear factor 4 alpha)
- CYP1A1 (cytochrome P450 family 1 subfamily A member 1)
- SP3 (Sp3 transcription factor)
- DHDDS (dehydrodolichyl diphosphate synthase subunit)
- CYP2D6 (cytochrome P450 family 2 subfamily D member 6 (gene/pseudogene))
- IL1B (interleukin 1 beta)
- CBR1 (carbonyl reductase 1)
- EPHX1 (epoxide hydrolase 1)
- PTGES2 (prostaglandin E synthase 2)
- CD1B (CD1b molecule)
- APOB (apolipoprotein B)
- HPCAL1 (hippocalcin like 1)
- GCLC (glutamate-cysteine ligase catalytic subunit)
